Gene list: Alcoholic Intoxication
Species: Homo sapiens
Database: Enrichr library DisGeNET
Set type: genes associated with a disease
Resource: https://www.disgenet.org

Genes (40):
ADH1B, ADH1C, AKR1A1, ALDH1A1, ALDH2, ARHGEF7, ASCC1, BCHE, BDNF, CD19, CD40, CHAT, COX8A, CXCL8, DRD4, EIF4A2, FGFR3, FYN, GABRA1, GABRA2, GRIK1, HSPA4, IL18, LBP, MPO,
MTHFR, MTR, NCOA6, NFKB1, NR3C1, OPRM1, PER2, PON1, RELA, REN, SLC6A4, SNAP25, SOD2, ST6GAL1, TP53
